GOBP_ESTABLISHMENT_OF_SKIN_BARRIER
Mus musculus, MSigDB 2026.2.Mm, GO biological process

establishment of skin barrier

Exact source: GO:0061436

Members (49):
Abca12, Alox12, Alox12b, Aloxe3, Casp14, Cdh1, Cldn1, Cldn13, Cldn4, Cyp26b1, Cysrt1, Dmkn, Dsc1, Dsg1a, Dsg1b, Dsg1c, Elovl1, Fa2h, Flg, Flg2, Gak, Gba1, Grhl1, Grhl3, Hdac3,
Hrnr, Il18, Kdf1, Klf4, Kprp, Krt1, Krt16, Lsr, Met, Ncor1, Ncor2, Nfkbiz, Plec, Pnpla1, Sfn, Srf, Stard7, Stmn1, Tmem79, Tmprss11f, Tmprss13, Trp63, Ugcg, Zfp750
